Transcription factor: NCOA6 (nuclear receptor coactivator 6)
Species: Homo sapiens
Database: TFLink, small- and large-scale evidence

Targets (311):
WRNIP1, SUPT20H, RNF169, SLC44A1, TUBB6, DCBLD1, HES6, PSTPIP2, ING3, VPS37A, SGPP1, TANGO2, KANK1, WDR45B, PRMT9, WNT1, OTUD4, UBB, POU3F2, RGS12, CAPN12, ABCD3, MRPL13, XRRA1, CDC42,
DNAAF3, RPS9, LZTS3, CARD10, D2HGDH, IRAK4, C11orf71, TMEM168, MRFAP1, GPRIN1, RANBP2, TULP4, RPUSD1, SOCS2, FBXW11, NMUR1, NF2, TXNL4A, CHRNB4, MCRIP2, VAPB, GUF1, PGRMC2, ZNF264, RRBP1,
RELN, UBE2I, CCDC63, PPM1E, COG1, ITGB1, GALC, GNL3, MYL9, EOLA1, FGFR4, GPR153, MTIF3, API5, ATXN2L, C11orf68, LHFPL5, RHPN2, CHSY1, PLEKHG4, PHLDA2, STUB1, PDE8A, GPSM2, CPEB1,
PHF6, RNASEH2A, NDUFAF6, MBTPS2, PPP1R21, IMPDH2, KANK3, PAPOLA, MUTYH, PGF, RTBDN, METTL26, ZNF628, MAP3K1, ZNF711, TRIM58, MVB12A, UBE3C, PRKAR2A, TRIM33, HES2, TOE1, RTF2, PDP1, RABGAP1,
UBR7, BCAR3, LSR, KMT5B, NIBAN1, GEMIN4, ADGRB3, ANKRD63, SPACA9, CFDP1, MAPK8IP2, RNF130, EIF4A3, HTR5A, RTRAF, VPS16, RBM7, MTBP, SLC35A5, RCAN1, EVL, HSD11B1L, RPL14, KSR1, FOXJ3,
HSF1, GPR157, NCOA5, CAND1, ESCO1, NMBR, NBEA, BARHL1, UBC, SPOP, ADRA2B, ZNRF2, SLC25A29, DNMT3A, KMT2C, YTHDC2, IL11, LRRC27, CNOT7, PPP1R2, SNAP29, RAB33B, ADAMTS7, PBRM1, FNDC3B,
PRKD3, USP46, SYNCRIP, MOB4, GIT1, PRRT2, AHDC1, EPAS1, TENT5B, NECTIN3, CLK2, TXNDC9, FAM53A, PBX3, PI4KA, LTBP4, TRAPPC2B, DOT1L, G2E3, OPA3, DUSP5, THOC1, FOS, SNX12, TMEM161B,
FOSB, PFN1, JUND, R3HDM2, APPBP2, TP53INP1, CYP3A4, CCDC7, FOXA3, BCL6, ECHDC3, ZNF540, RTN4RL2, TES, BCAS2, B3GLCT, CCDC138, GPR160, YTHDC1, PTPN21, CDC42BPG, CTHRC1, ARL8B, FOXK2, ATG3,
NADK, VRK3, FAHD1, CLCN3, CBFB, TFEB, ATRN, TENT5A, METTL4, ZNF473, AHCYL1, POLR1G, CINP, PDE4C, GPR21, USP3, ESPN, ETV3, EIF5B, PGBD2, SRRM2, TACC1, PNPLA3, GMPPB, CSGALNACT2,
ACTR6, RHBDD1, THRAP3, LIAS, ORC5, STXBP3, RCL1, PNPLA7, INTS6L, DECR2, VIM, TRIM47, EIF3A, SEPTIN7, SLC12A2, HILPDA, ERO1B, CASKIN2, SYNM, UBE2E2, CYB5R4, C8orf88, AFDN, ADSS1, CTNNB1,
SYMPK, PSMD14, DRAP1, ZNF547, FKBP1A, KIF17, ARHGEF19, IBA57, CDK13, CRACD, SLK, CTDP1, NDC80, ACVR1C, SEPSECS, MTO1, MCAT, CHTF18, IFT52, AMPD3, FCHSD2, APAF1, ENTPD8, ZNF571, DUSP10,
POMGNT2, SIGIRR, C21orf91, PLEKHF2, UBE2V2, PTGDS, PPP1R13L, SPCS2, TRAPPC2, GRHL1, TMEM250, ZNF396, TSEN54, TAMM41, FIGNL1, MAFG, NEUROD4, EIF5, IKBIP, PUS7L, STK32C, KXD1, JAG1, RPL9, LHPP,
MARVELD1, CYP2C9, CREBBP, HAGH, SLBP, LDHA, GNB1, BICD2, ENO3, EOLA2, PLLP
